GO term: regulation of ERK1 and ERK2 cascade
Species: Candida albicans SC5314
Database: Gene Ontology annotations
Description: Any process that modulates the frequency, rate or extent of signal transduction mediated by the ERK1 and ERK2 cascade.
Identifier: GO:0070372
Synonyms: regulation of ERK1 and ERK2 signaling pathway; regulation of ERK1 and ERK2 signalling pathway; regulation of ERK1/2 cascade
Parent terms: is a regulation of MAPK cascade
Regulates: regulates ERK1 and ERK2 cascade
Aspect: biological process
Evidence codes: IBA biological aspect of ancestor

Genes annotated directly (2):
- CAALFM_C109610WA (uncharacterized protein): involved in, IBA
- CAALFM_C109910CA (uncharacterized protein): involved in, IBA
